# Hypoxanthine guanine phosphoribosyltransferase partial deficiency

Organism: Homo sapiens
Source: Orphanet rare diseases and associated genes

A rare hypoxanthine-guanine phosphoribosyltransferase (HPRT) deficiency characterized by uric acid overproduction leading to urolithiasis, and early-onset gout, and a continuum spectrum of neurological manifestations, depending on the degree of the enzyme deficiency, without self-injurious behavior.

Associated genes (1):
- HPRT1 (hypoxanthine phosphoribosyltransferase 1): disease-causing germline mutation(s) (loss of function), PMID:10657589 PMID:26073243

Identifier: ORPHA:79233
Parent terms: is a Hypoxanthine-guanine phosphoribosyltransferase deficiency
